Organism: Saccharomyces cerevisiae S288C
Source: Alliance of Genome Resources disease annotations
Evidence codes: IMP mutant phenotype; ISS sequence or structural similarity

Associated genes (1):
- SDH1 (succinate dehydrogenase flavoprotein subunit SDH1): implicated, IMP PMID:28724664; ISS based on SDHA (Hsa) PMID:28724664

Further genes annotated to more specific terms (1):
UBP5

Disease: pituitary adenoma
A pituitary gland benign neoplasm that derives from glandular epithelial cells.
Identifier: DOID:3829
Synonyms: adenoma of the pituitary gland; pituitary adenomas; pituitary gland adenoma
Parent terms: is a pituitary gland benign neoplasm; is a adenoma
Child terms with annotated genes: functioning pituitary adenoma (1)
